Organism: Homo sapiens
Source: ChEA3, GTEx co-expression library
Content: the 300 genes whose expression follows the factor's most closely across GTEx samples

Co-expressed genes (300):
ZNF461, ZNF569, ZFP30, ZNF568, ZNF614, ZNF510, ZNF879, ZNF566, ZNF585A, ZNF790, POLR3F, RPAP2, ZKSCAN5, ZNF583, ZNF197, ZBED8L, CNOT4, OBI1, ARL14EP, ZFP37, ZKSCAN8P1, ZBTB41, ZNF285, ZNF286B, NKAPD1,
TUBGCP4, ZNF527, VN1R1, MTNAP1, ZNF549, C10orf88, TRIM23, ZNF30, SP4, ERCC4, ICE1, KPNA5, FERRY3, GIN1, ZNF253, ZNF112, ZNF227, ZNF181, ZNF567, WDCP, ARMC8, ZNF565, ZNF175, GNPDA2, TRIM32,
ZFYVE9, ZIK1, ZRANB1, GEMIN2, ZNF547, ASNSD1, TTC33, USP45, NAA30, ZFP82, GPATCH8, ORC4, RPRD2, CLASP1, TERF2, GLMN, ZNF132, PEX12, TAF3, CEP295, LINC02693, TOGARAM1, DNAJC24, PPP3CB, ZSCAN21,
METTL6, ZNF555, PAXIP1, POLB, CDH15, TIGD7, GPALPP1, VPS37A, FAM133B, KBTBD3, FAM50B, WAC, ZKSCAN2, LINC00662, DENND5B, PYGO1, THAP5, ZNF582, ADAM20P1, ACVR2B, MBD5, KAT14, THAP1, ZFP2, ZNF283,
ZNF382, CCDC127, CGRRF1, MTMR9, GUSBP1, TNKS, SNHG21, RFXAP, ZFPM2, FAN1, FBXO11, DNAJC9, ZNF721, ZNF17, TUBA8, ALS2, ZNF470, LINC01719, UPF3B, CNOT7, VPS50, ZNF570, SPIN3, ZNF501, IMMP1L,
KCNJ12, C3orf49, CASP8AP2, OIP5-AS1, MSANTD4, UPF2, RBFADN, ZNF596, KCTD2, ZNF709, MAB21L1, ZNF623, CUL2, ZNF576, GNRHR2, ZNF235, ZFP1, ARMC1, SMIM8, AP4S1, ZNF25, EFR3A, RNF146, OSGEPL1, MKRN2,
LINC02060, ZNF772, TTBK2, LINC00304, DPP8, TMEM266, THAP10, PGBD1, PDCD2L, SLC25A46, ZNF286A, ZNF425, CIPC, CCDC175, TAF5, ZNF302, APPBP2, CECR2, GTPBP10, SIRT4, ANKRD26, ANKRD13C, LYSMD1, TDRKH-AS1, G3BP2,
UBAP1L, UBE3A, FAM161B, PAFAH1B1, LIN52, PHF20, UBFD1, PCDHGC4, ZBTB35, ASH1L, RBFOX2, EN2, UQCC6, MICAL2, INTS2, LINC02110, GDNF-AS1, ZNF354C, CAMSAP1, DPF3, ZBTB18, RIF1, MTBP, FOXD4, ZYG11B,
VSX1, ZNF507, KCND2, PPFIA4, KLC2, USP47, MTCL1, MGA, ACTR6, BMI1, CDC5L, ZNF835, RSRC1, ZIC3, ZNF891, ZNF594, NRXN3, ZNF702P, NRG2, ZIC4, ZIC5, TTLL11, CEP97, TRMT1L, SMG1,
ADAM22, THAP9, ZNF221, EPC2, MNAT1, ZNF542P, CAMK4, GPR137C, KCNK9, PRKRA, DNAAF10, CNPY1, SMIM13, NKIRAS1, ZIC2, DSTYK, C11orf68, ALKBH8, GABRA6, ZNF337, TARS3, TOB1-AS1, ZNF502, ESCO1, CHN2,
KCTD6, RUFY2, APH1A, CWC27, RNF20, ORC3, ZNF644, SLC35F4, PAX6, PDE6C, RNF8, PHAX, BRMS1L, KIAA1586, CFL1P1, ZNF519, KCTD8, RPRD1A, CLVS2, TMEM81, ZNF225, CLK4, STRC, TMEM74, LSM14B,
SRRM4, SCN2A, BARHL2, CSRNP2, TMCC1, ZC3H8, SYT2, KCNC1, ZBED8, NREP, FSTL5, TMEM178A, ZSCAN26, ANKRD28, ZNF484, RTF1, RSF1, ZNF607, NEUROD1, C3orf18, ZNF329, GRM1, ZNF615, NPTX1, CRTAM

Transcription factor: ZNF420 (zinc finger protein 420)
